Organism: Homo sapiens
Source: DisGeNET, all sources
Class: Disease or Syndrome

Score 0.3 or more (1):
- PNPLA1 (patatin like domain 1, omega-hydroxyceramide transacylase)

Score 0.1 to 0.3 (12):
TGM1, ABCA12, ALOXE3, ALOX12B, CERS3, STS, EBP, IL2RB, ST14, ELOVL4, NSDHL, LIPN

Score below 0.1, mostly text-mined (18):
NIPAL4, CYP4F22, SPINK5, ALDH3A2, FLG, LOX, SLC27A4, CST6, CYB5A, GATA3, GBA1, IL17A, LORICRIN, SULT2B1, IL22, DMKN, SDR9C7, CAPN12

Disease: Ichthyosiform Erythroderma, Congenital
UMLS: C0079583
